microRNA set: DNA replication-dependent chromatin disassembly (GO:0140889)
Species: Mus musculus
Database: miEAA, GO Annotations indirect mature

microRNAs (7):
mmu-miR-665-3p, mmu-miR-1264-3p, mmu-miR-5127, mmu-miR-128-3p, mmu-miR-129-5p, mmu-miR-539-5p, mmu-miR-150-5p
